Organism: Homo sapiens
Source: Harmonizome dataset HMDB Metabolites of Enzymes
Set type: metabolite
Association: protein-metabolite associations by manual literature curation
Measurement: association by literature curation

Genes (34):
CES1, LIPA, P4HB, DGAT2, LIPF, LIPC, LIPG, MTTP, APOC3, PNLIPRP1, APOA4, PLB1, PNPLA3, APOA1, SLC27A1, PNLIPRP2, DGAT1, APOB, LIPE, APOE, MOGAT3, CPT2, CETP, MOGAT2, CEL,
MOGAT1, LPL, PNLIP, CPT1B, APOA5, MGLL, CD36, CPT1A, PNPLA4

Gene set: TG(20:2n6/20:4(5Z,8Z,11Z,14Z)/o-18:0)
Link: http://www.hmdb.ca/metabolites/HMDB53523
